Organism: Homo sapiens
Source: DisGeNET, all sources
Class: Disease or Syndrome

Score below 0.1, mostly text-mined (9):
FBN1, FBN2, COL1A1, COL1A2, COL3A1, COL5A1, LOX, MAP3K7, MMRN1

Disease: Hereditary Connective Tissue Disorder
UMLS: C0410787
